red, far-red light phototransduction
Rattus norvegicus, Gene Ontology annotations

The sequence of reactions within a cell required to convert absorbed photons from red or far-red light into a molecular signal; the red, far-red light range is defined as having a wavelength within the range 660-730 nm.

Identifier: GO:0009585
Parent terms: is a phototransduction; part of red or far-red light signaling pathway
Aspect: biological process
Evidence codes: IDA direct assay

Genes annotated directly (1):
- Rho (rhodopsin): involved in, IDA PMID:2525480
